microRNA set: regulation of pollen tube growth (GO:0080092)
Species: Arabidopsis thaliana
Database: miEAA, GO Annotations indirect mature

microRNAs (1):
ath-miR159a
